Relations of Homo sapiens PGRMC1 in MSigDB transcription factor motif sets, through Pathway Commons

PGRMC1 has its expression controlled by FOXO4; MAFG; POU3F1; SP1; VSX1; ZEB1.